Organism: Homo sapiens
Source: Harmonizome dataset COSMIC Cell Line Gene CNV Profiles
Set type: cell line
Association: gene-cell line associations by copy number variation of gene across cell lines
Measurement: copy number variation by microarray

Low copy number (214):
GLDN, MIR4713, MYEF2, SLC24A5, CYP19A1, DMXL2, ERBIN, SGTB, TRIM23, MYH1, ADPRM, ZDHHC9, NLN, UTP14A, MYH2, SMARCA1, OCRL, SASH3, MYH13, CENPK, MYH4, LOC100303749, TRAPPC13, MYH8, MAGOH2P,
SCO1, PPWD1, MYH3, XPNPEP2, APLN, TMEM220-AS1, TMEM238L, PIRT, TMEM220, GAS7, RCVRN, ACTRT1, GRID2, PPP1R2C, SHANK2, SHANK2-AS1, GNB5, DUOXA2, DUOXA1, HMGN2P46, TERB2, EIF3J, UPF3A, DUOX1, GATM,
COXFA4L3, SQOR, SEMA6D, EIF3J-DT, CDC16, SLC30A4, PRTG, SWINGN, SLC28A2, SHF, SCG3, LYSMD2, SORD, AFG2B, FRMD5, CTDSPL2, BLOC1S6, LEO1, MAPK6, CERNA1, RASA3, DUOX2, MYO5C, GOLM2, MIR147B,
TMOD3, TMOD2, BCL2L10, MYOCD, ARHGAP44, ELAC2, LETM2, NSD3, ADAMTS6, LINC00670, SLITRK1, LINC00333, PATL2, SPG11, HS3ST3A1, B2M, TRIM69, SNORD112, NEGR1, NR0B1, MAGEB1, MAGEB4, MAGEB3, MAGEB2, NEGR1-IT1,
NDUFB11, SNORA11C, RGN, ZNF41, PPP4R3C, ZNF157, RPL9, NAP1L3, KLHL15, MAGEB5, MIR222, PDK3, CXorf58, RBM10, MED14, NYX, ATP6AP2, IL1RAPL1, UBA1, USP11, DCAF8L2, MIR221, MPC1L, APOO, DDX3X,
SUPT20HL1, SUPT20HL2, EIF2S3, LOC392452, FAM47B, MAGEB6, LOC100132831, TASL, CDK16, DCAF8L1, CXorf38, ZFX-AS1, INE1, FAM133A, MIR500B, TSPAN7, VENTXP1, MIR660, SRPX, ARX, BMP15, MIR500A, CHST7, MIR362, DGKK,
MIR532, ZFX, SHISA6, SYTL5, MIR501, ZNF674, ZNF674-AS1, MIR188, CFAP47, DYNLT3, USP9X, LINC01545, MIR502, CLCN5, MAGEB16, NUDT10, RPGR, CCNB3, KRABD4, AKAP4, MAGEB10, MAGEB18, MID1IP1, NUDT11, PRRG1,
LANCL3, MIR744, PCYT1B, TMEM47, RP2, CYBB, GPR34, SHROOM4, OTC, XK, SCARNA23, NDP, SLC9A7, GPR82, FUNDC1, DNAH9, POLA1, FAM47A, ZNF18, BCOR, EFHC2, FTHL18P, MAOA, MAOB, CASK,
MAP2K4, DIPK2B, DUSP21, FAM47C, KDM6A, PDE4D, DEFB107A, DEFB105A, DEFB104B, DEFB106A, DEFB4B, SPAG11B, DEFB103A, DMD

Gene set: KMH-2
Human Hodgkin lymphoma cell line, established from the pleural effusion of a 37-year-old man with Hodgkin lymphoma (mixed cellularity progressing to lymphocyte depletion; stage IV at relapse) in 1974. (BRENDA Tissue and Enzyme Source Ontology, BTO_0004972)
